Gene list: MP_ABNORMAL_CARDIAC_MUSCLE_TISSUE_MORPHOLOGY
Species: Mus musculus
Database: MSigDB 2026.2.Mm, Mammalian Phenotype Ontology
Description: any structural anomaly of the involuntary muscle comprising the myocardium of the heart and the walls of the pulmonary veins and superior vena cava; cardiac muscle is striated and multinucleate, and the cardiomyocytes branch and are joined to one another via intercalated discs
Exact source: MP:0010630

Members (494):
3425401B19Rik 4933434E20Rik A1cf Aars1 Abca1 Abca5 Abcc9 Abi1 Abl1 Acadm Acadvl Ackr3 Actc1 Actc1dt Acvrl1 Ada Adam17 Adam19 Adamts6 Adamtsl2 Adgrg6 Adm Adora2a Agl Agtr2
Akap12 Akap13 Akt1 Aldh1a2 Alpk3 Angpt1 Ankrd17 Ap2b1 Aplnr Arb2a Arid1a Arid2 Arid3a Asl Asxl3 Ate1 Atp11a Atp13a3 Atp2a2 Atpaf1 B9d1 B9d2 Bag3 Bag5 Baz1b
Bcar1 Bcl2l13 Bcl6 Bin1 Bmp10 Bmp4 Bmpr2 Brd2 Btaf1 Cacna1c Cacna1h Calcrl Calr Cap2 Casp8 Casq2 Casz1 Cav1 Cav3 Cd36 Cdh2 Cdk13 Cdkn1b Cert1 Cflar
Chchd10 Chd2 Chd4 Chd7 Chga Chrd Cisd2 Ckmt2 Clu Cmtm3 Cmya5 Col1a1 Commd9 Cox14 Cpap Crebbp Cryab Csde1 Csnk2a1 Csrp2 Csrp3 Ctcf Ctnna3 Ctsl Cxadr
Cybb Cyp11b2 Ddr2 Des Dguok Dll4 Dmd Dnah11 Dnah5 Dnm1l Dsc2 Dsg2 Dtna Dusp14 Dusp8 Ecsit Efnb2 Egfr Egln1 Ehbp1l1 Emd Eng Ep300 Ephb4 Epm2a
Epo Erbb2 Erbb3 Erbb4 Erg Ergic2 Ergic3 Erp44 Esr2 Evl Fadd Fam120b Fancl Fas Fbln1 Fbn1 Fendrr Fes Fgf16 Fgfr2 Fgfrl1 Fhod3 Fkbp1a Flrt2 Fn1
Fnip1 Foxc2 Foxh1 Foxj1 Foxm1 Foxo1 Foxp1 Fxr1 Gaa Gabarapl1 Gas2l3 Gata4 Gata5 Gbe1 Gja1 Gjc1 Gla Gpld1 Grk2 Gt(ROSA)26Sor Gucy1a1 Gyg1 Gys1 Hacd2 Hadha
Hadhb Hand1 Hand2 Has2 Hbegf Hcfc1 Hdac2 Hdac9 Hexim1 Hey2 Hgsnat Hhex Hic2 Hif1a Hif3a Hmga1 Hmox1 Hopx Hoxa1 Hras Hsd11b2 Hsd17b7 Hspb7 Hspb8 Hspg2
Htr2b Idua Ier3 Igf2r Ighmbp2 Ins2 Irx4 Itgav Itgb3 Itpa Jarid2 Jmjd6 Jph2 Jup Kcnj8 Kctd10 Kdm1a Kdm6a Kif3a Klf15 Klf3 Kras Lama4 Lamp2 Large1
Lats2 Ldb3 Lemd2 Lep Lepr Lipe Lmna Lmod2 Lox Lrp2 Lrrc10 Ltbp4 Lztr1 Map1s Map2k5 Map3k3 Map3k7 Mapk1 Mapk11 Mapk14 Mapk7 Mapk8 Mapk9 Marveld2 Mb
Mecom Med1 Med24 Med30 Mef2c Megf8 Men1 Meox2 Mest Mfsd8 Mgrn1 Micu2 Mir1a-2 Mir208a Mir214 Mir503hg Mlip Morc2a Morf4l1 Mospd3 Mpzl3 Mrgprd Mrtfa Mrtfb mt-Co1
mt-Rnr2 Mtg1 Mtln Mto1 Mus81 Mybpc3 Mycn Myh10 Myh6 Myl2 Myl7 Mylk3 Myo18b Myoz2 Mypn Myzap Naca Ncoa6 Ndst1 Nebl Nek6 Nexn Nf1 Nfat5 Ngf
Nhlrc1 Nipbl Nkx2-5 Nodal Nos1 Nos2 Nos3 Notch1 Notch2 Nppa Nppb Npr1 Nprl3 Nr2f2 Nrg1 Ntf3 Opa1 Opa3 Ovol2 Pabir1 Pak4 Pdcd10 Pdgfa Pdgfrb Pdlim3
Pdpn Pepd Pfkm Pgap2 Phc1 Phip Pik3cg Pikfyve Pkd1 Pkp2 Pla2g4a Plat Platr4 Plec Plin4 Plin5 Plpp7 Plxnd1 Pmm2 Pnpla2 Polg Popdc1 Popdc2 Por Ppara
Pparg Ppargc1b Ppp1r13l Ppp1r3c Ppp2r5c Ppp3r1 Pptc7 Prdm6 Prickle1 Prkag2 Prkca Ptcd2 Pten Ptk2 Ptpn11 Ptprb Ptprj Qki Qrich1 Raf1 Rangrf Rap1gds1 Rb1cc1 Rbl2 Rbm20
Rbm24 Rbp4 Rbpj Rbpms Rcan1 Robo1 Rps6ka2 Rreb1 Rxra Ryr2 Sall4 Scn5a Scn8a Sema3a Senp2 Serpinc1 Setd5 Sgca Sgcb Sgcd Sgcg Sgpl1 Sgsh Sh3pxd2a Sh3pxd2b
Shc1 Shh Shox2 Shroom3 Sirt1 Sirt7 Slc2a4 Slc39a8 Slc6a4 Slc6a6 Slc8a1 Slit3 Smad7 Smarcd3 Smg9 Smyd1 Sod1 Sod2 Sod3 Sos1 Sp4 Spta1 Sptan1 Sptb Sptbn1
Srsf10 Srsf5 Ssr2 Sucla2 Sufu Synm Tab1 Tal1 Tatdn1 Tbc1d25 Tbx18 Tbx3 Tbx5 Tcf21 Tdg Tead1 Tecrl Tek Terc Tgfb1 Tgfb2 Tgfbr3 Tgm2 Thap11 Tk2
Tll1 Tmem100 Tmem11 Tmem94 Tmod1 Tmsb4x Tnnc1 Tnni3 Tnni3k Tnnt2 Traf6 Trappc10 Trex1 Trim37 Trim54 Trim63 Trpm2 Tsc2 Ttn Txnrd2 Ube4b Ubp1 Utf1 Uvrag Vav2
Vav3 Vcam1 Vcl Vegfa Vegfb Vip Vps54 Wasf2 Wdfy3 Wnk1 Wt1 Xbp1 Xirp1 Xirp2 Ywhae Zfp36l1 Zfp418 Zfpm2 Zmynd11
